Phenotype: basioccipital bone hypoplasia
Species: Mus musculus
Database: Mouse Genome Informatics, Mammalian Phenotype annotations of single-gene genotypes
Description: decrease in the number of normal cells in normal arrangement in the basioccipital bone, typically resulting in decreased size
Identifier: MP:0030027
Synonyms: hypoplastic basioccipital bone
Parent terms: is a small basioccipital bone

Genes whose perturbation gives this phenotype (2):
- Memo1 (mediator of cell motility 1): Memo1<m1Will>/Memo1<m1Will> PMID:26746790
- Nkx3-2 (NK3 homeobox 2): Nkx3-2<tm1Bobh>/Nkx3-2<tm1Bobh> PMID:10449756; Nkx3-2<tm1Tno>/Nkx3-2<tm1Tno> PMID:10886375
